GO term: exodeoxyribonuclease V activity
Species: Pseudomonas aeruginosa PAO1
Database: Gene Ontology annotations
Description: Catalysis of the exonucleolytic cleavage (in the presence of ATP) in either 5' to 3' or 3' to 5' direction to yield 5'-phosphooligonucleotides.
Identifier: GO:0008854
Parent terms: is a DNA exonuclease activity, producing 5'-phosphomonoesters
Aspect: molecular function
Evidence codes: IEA electronic annotation

Genes annotated directly (3):
- recB (exodeoxyribonuclease V subunit beta): enables, IEA
- recD (exodeoxyribonuclease V subunit alpha): enables, IEA
- recC (exodeoxyribonuclease V subunit gamma): enables, IEA
